Organism: Homo sapiens
Source: Harmonizome dataset PFOCR Pathway Figure Associations 2024
Set type: pathway
Association: protein-pathway associations extracted from figures in published literature
Measurement: association by literature curation

Genes (33):
ATF4, CASP3, ETS2, FOXO1, SMAD2, VDR, LGR5, TK1, CCNE2, TOPBP1, MCM4, RHOA, SLC25A1, SLC7A11, MAFF, MAP2K3, CD44, NANOG, EGFR, KLF17, E2F4, FOXH1, CXCL12, SOX2, E2F1,
PML, TOP1, PCNA, DICER1, TCF4, PTEN, BTG2, BRCA1

Gene list: PMC10958678__F6
Functional activities of mut‐p53 in cancers (Pathway Figure Optical Character Recognition, )
Study: PMC10958678
Link: https://pfocr.wikipathways.org/figures/PMC10958678__F6.html
